Organism: Rattus norvegicus
Source: Gene Ontology annotations
Aspect: molecular function
Evidence codes: IDA direct assay; ISO sequence orthology

Genes annotated directly (2):
- Slc47a1 (solute carrier family 47 member 1): enables, IDA PMID:17047166; ISO
- Slc47a2 (solute carrier family 47 member 2): enables, ISO

GO term: polyspecific organic cation:proton antiporter activity
Enables the transfer of various organic cations in exchange for a proton, according to the reaction: H+(out) + organic cation(in) = H+(in) + organic cation(out). The transported substrates are usually toxic molecules, drugs and xenobiotics.
Identifier: GO:0140968
Parent terms: is a proton transmembrane transporter activity; is a antiporter activity
